Gene set: hsa-miR-551a
Species: Homo sapiens
Database: Harmonizome dataset TargetScan Predicted Conserved microRNA Targets
Link: http://www.targetscan.org/cgi-bin/targetscan/vert_70/targetscan.cgi?mirg=hsa-miR-551a
Set type: microRNA
Association: target gene-microRNA associations predicted using conserved miRNA seed sequences
Measurement: association by computational motif search

Genes (8):
- ADGRL1 (adhesion G protein-coupled receptor L1)
- GALNTL6 (polypeptide N-acetylgalactosaminyltransferase like 6)
- STX1B (syntaxin 1B)
- ERBB4 (erb-b2 receptor tyrosine kinase 4)
- ZFP36 (ZFP36 zinc finger CCCH-type)
- MEF2C (myocyte enhancer factor 2C)
- CTIF (cap binding complex dependent translation initiation factor)
- SZRD1 (SUZ RNA binding domain containing 1)
